Gene set: nuclear-transcribed mRNA catabolic process
Species: Homo sapiens
Database: Harmonizome dataset GO Biological Process Annotations 2025
Description: The chemical reactions and pathways resulting in the breakdown of nuclear-transcribed mRNAs in eukaryotic cells. (Gene Ontology, GO_0000956)
Link: http://amigo.geneontology.org/amigo/term/GO:0000956
Set type: biological process
Association: gene-biological process associations from curated gene annotations
Measurement: association by literature curation

Genes (90):
MAGOHB, SMG8, CNOT6L, TUT1, EXOSC5, EXOSC4, ZFP36L1, CNOT10, PATL1, PABPN1L, EXOSC2, DIS3L2, EXOSC9, CNOT4, EIF4A3, ATM, PATL2, CNOT1, EIF3E, POLR2G, ZC3H12A, CNOT9, NCBP1, GSPT1, LSM1,
TUT4, RC3H1, DCP1B, CSDE1, PNRC1, ZFP36, TENT4B, EXOSC7, CNOT7, SMG7, RC3H2, DCP2, PNLDC1, CNOT6, UPF2, EXOSC6, MTPAP, PNRC2, PELO, MRTO4, PAN3, NBDY, TUT7, CNOT11, TENT2,
DDX5, SKIC3, AGO1, XRN1, CNOT2, NBAS, EXOSC8, ERI1, PDE12, SMG6, CTIF, DXO, RNPS1, DCPS, TESK1, PYM1, PARN, DIS3, DCP1A, RBM8A, CNOT12, UPF3A, SAMD4B, NLRP4, EXOSC10,
NT5C3B, CNOT8, XRN2, NCBP2, SMG1, EXOSC3, UPF1, HBS1L, UPF3B, SMG9, DHX34, THRAP3, SAMD4A, CNOT3, SMG5
